megalencephalic leukoencephalopathy with subcortical cysts 2A
Rattus norvegicus, Alliance of Genome Resources disease annotations

A megalencephalic leukoencephalopathy with subcortical cysts characterized by infantile-onset macrocephaly and later onset of motor deterioration, with ataxia and spasticity, seizures, cognitive decline of variable severity, white matter abnormalities, including swelling of the cerebral white matter and subcortical cysts that has material basis in homozygous or compound heterozygous mutation in the HEPACAM gene on chromosome 11q24.

Identifier: DOID:0080318
Synonyms: MLC2A
Parent terms: is a autosomal recessive disease; is a megalencephalic leukoencephalopathy with subcortical cysts
Evidence codes: IEA electronic annotation

Associated genes (1):
- Hepacam (hepatic and glial cell adhesion molecule): implicated via orthology, IEA based on HEPACAM (Hsa)
